# Cytosolic threonine-agt transfer rnas (TRNA-C-THR-AGT)

Organism: Drosophila melanogaster
Source: FlyBase gene groups

Members (9):
tRNA:Thr-AGT-1-5, tRNA:Thr-AGT-1-2, tRNA:Thr-AGT-1-6, tRNA:Thr-AGT-2-1, tRNA:Thr-AGT-1-1, tRNA:Thr-AGT-1-3, tRNA:Thr-AGT-1-4, tRNA:Thr-AGT-3-1Psi, tRNA:Thr-AGT-1-7

Identifier: FBgg0000450
Parent terms: subgroup of Cytosolic threonine transfer rnas (TRNA-C-THR)
